inositol hexakisphosphate 4-phosphatase activity
Arabidopsis thaliana, Gene Ontology annotations

Catalysis of the reaction: myo-inositol hexakisphosphate + H2O = 1-myo-inositol 1,2,3,4,5-pentakisphosphate + phosphate.

Identifier: GO:0008707
Synonyms: 4-phytase activity; 6-phytase activity
Parent terms: is a inositol hexakisphosphate phosphatase activity
Aspect: molecular function
Evidence codes: IEA electronic annotation

Genes annotated directly (1):
- PAP15 (purple acid phosphatase 15): enables, IEA
